spry2
Homo sapiens, Harmonizome dataset GeneRIF Biological Term Annotations

sprouty homolog 2 (Drosophila). This gene encodes a protein belonging to the sprouty family. The encoded protein contains a carboxyl-terminal cysteine-rich domain essential for the inhibitory activity on receptor tyrosine kinase signaling proteins and is required for growth factor stimulated translocation of the protein to membrane ruffles. In primary dermal endothelial cells this gene is transiently upregulated in response to fibroblast growth factor two. This protein is indirectly involved in the non-cell autonomous inhibitory effect on fibroblast growth factor two signaling. The protein interacts with Cas-Br-M (murine) ectropic retroviral transforming sequence, and can function as a bimodal regulator of epidermal growth factor receptor/mitogen-activated protein kinase signaling. This protein may play a role in alveoli branching during lung development as shown by a similar mouse protein. [provided by RefSeq, Jul 2008] (NCBI Entrez Gene Database, 10253)

Set type: biological term
Association: gene-biological term associations from literature-supported statements describing functions of genes
Measurement: association by literature curation

Genes (42):
AXIN2, BRAF, CAMK1D, CBL, CDC123, CDH1, CTNNB1, EDA, EGF, EGFR, ERRFI1, FGFR3, FOXO3, GDNF, GPC5, MAPK1, MAPK14, MAPK3, MIR21, MIR23A, MIR24-2, MIR27A, MKNK1, MSX1, MYC,
NEDD4, PAX9, PIK3CA, PPP2CA, PRKCD, PRKD1, PTEN, QDPR, RAC1, RET, RYR1, SPRY1, SPRY2, SPRY4, TGFA, WNT10A, ZIC2
